Organism: Homo sapiens
Source: miEAA, NPInter mature

microRNAs (1):
hsa-miR-106a-3p

microRNA set: RP4-564F22.5
